Organism: Candidozyma auris
Source: Gene Ontology annotations
Aspect: biological process
Evidence codes: IEA electronic annotation

Genes annotated directly: acts upstream of or within, IEA (4):
B9J08_003609 CJI97_003682 CJI97_003863 CJI97_005307

Further genes annotated to more specific terms (8):
B9J08_000484 B9J08_000856 B9J08_001073 B9J08_003791 B9J08_005225 CJI97_000484 CJI97_000874 CJI97_001533

GO term: glycine metabolic process
The chemical reactions and pathways involving glycine, aminoethanoic acid.
Identifier: GO:0006544
Synonyms: glycine metabolism
Parent terms: is a proteinogenic amino acid metabolic process
Child terms with annotated genes: glycine biosynthetic process (4); glycine catabolic process (6)
